Organism: Homo sapiens
Source: miEAA, miRTarBase mature

microRNAs (18):
- hsa-miR-140-3p
- hsa-miR-211-3p
- hsa-miR-3119
- hsa-miR-3130-3p
- hsa-miR-346
- hsa-miR-4288
- hsa-miR-4662a-3p
- hsa-miR-4793-3p
- hsa-miR-483-5p
- hsa-miR-484
- hsa-miR-5000-5p
- hsa-miR-500a-3p
- hsa-miR-632
- hsa-miR-654-3p
- hsa-miR-6761-5p
- hsa-miR-6804-3p
- hsa-miR-7845-5p
- hsa-miR-877-3p

microRNA set: EMC8
